microRNA set: RP11-164P12.4
Species: Homo sapiens
Database: miEAA, NPInter mature

microRNAs (5):
hsa-miR-106a-3p, hsa-miR-135b-5p, hsa-miR-151a-3p, hsa-miR-382-5p, hsa-miR-542-3p
